Organism: Mus musculus
Source: Gene Ontology annotations
Aspect: molecular function
Evidence codes: IBA biological aspect of ancestor; IEA electronic annotation; ISO sequence orthology; ISS sequence or structural similarity

Genes annotated directly (6):
- Ftsj1 (FtsJ RNA 2'-O-methyltransferase 1): enables, ISS; IEA; ISO
- Tarbp1 (TAR RNA binding protein 1): enables, IEA; IBA
- Thumpd2 (THUMP domain containing 2): enables, IBA
- Thumpd3 (THUMP domain containing 3): enables, IBA
- Trmt1: enables, IEA
- Trmt1l: enables, IEA; IBA

Further genes annotated to more specific terms (6):
Mettl1, Trmt10a, Trmt10b, Trmt10c, Trmt11, Trmt5

GO term: tRNA (guanine) methyltransferase activity
Catalysis of the reaction: S-adenosyl-L-methionine + guanosine in tRNA = S-adenosyl-L-homocysteine + tRNA containing methylguanine.
Identifier: GO:0016423
Synonyms: tRNA (guanosine) methyltransferase activity
Parent terms: is a tRNA methyltransferase activity; is a S-adenosylmethionine-dependent methyltransferase activity
Child terms with annotated genes: tRNA (guanine(46)-N7)-methyltransferase activity (1); tRNA (guanosine(9)-N1)-methyltransferase activity (3); tRNA (guanine(37)-N1)-methyltransferase activity (1); tRNA (guanosine(34)-2'-O-ribose)-methyltransferase activity (1); tRNA (guanine(18)-2'-O-ribose)-methyltransferase activity (1); tRNA (guanine(10)-N2)-methyltransferase activity (1); tRNA (guanine(26)-N2)-dimethyltransferase activity (1); tRNA (guanine(6)-N2)-methyltransferase activity (1); tRNA (guanine(7)-N2)-methyltransferase activity (1); tRNA (guanine(27)-N2)-dimethyltransferase activity (1)
